Organism: Homo sapiens
Source: Gene Ontology annotations
Aspect: biological process
Evidence codes: IBA biological aspect of ancestor; IDA direct assay; IEA electronic annotation; IMP mutant phenotype; NAS non-traceable author statement; TAS traceable author statement

Genes annotated directly (14):
- SRRT (serrate, RNA effector molecule): involved in, IMP PMID:19632182; IBA; IEA
- SMAD1 (SMAD family member 1): involved in, TAS PMID:19018011
- HNRNPA2B1 (heterogeneous nuclear ribonucleoprotein A2/B1): involved in, IDA PMID:26321680
- DDX5 (DEAD-box helicase 5): involved in, IMP (occurs in pulmonary artery; occurs in vascular associated smooth muscle cell; part of BMP signaling pathway) PMID:18548003
- METTL14 (methyltransferase 14, N6-adenosine-methyltransferase non-catalytic subunit): involved in, NAS PMID:37349284
- PUS10 (pseudouridine synthase 10): involved in, IDA PMID:31819270; IBA
- SMAD3 (SMAD family member 3): involved in, TAS PMID:19018011
- SRSF3 (serine and arginine rich splicing factor 3): involved in, IMP (has output RNAcentral:URS00002F8148_9606; has output RNAcentral:URS00003B7674_9606) PMID:33664453
- NCBP2 (nuclear cap binding protein subunit 2): involved in, NAS PMID:19632182
- METTL3 (methyltransferase 3, N6-adenosine-methyltransferase complex catalytic subunit): involved in, IDA PMID:25799998; NAS PMID:37349284
- SMAD2 (SMAD family member 2): involved in, TAS PMID:19018011
- DROSHA (drosha ribonuclease III): involved in, IDA PMID:14508493; IMP PMID:14508493; IDA PMID:15574589; IBA
- DGCR8 (DGCR8 microprocessor complex subunit): acts upstream of or within, IDA PMID:15531877; IDA PMID:15574589 | involved in, IDA PMID:15574589; IDA PMID:24449907; IDA PMID:24910438; IEA; 1 more
- NCBP1 (nuclear cap binding protein subunit 1): involved in, NAS PMID:19632182

Complexes and other annotated entities (3):
- Methyltransferase complex, METTL3-METTL14: involved in, NAS PMID:37349284
- Microprocessor complex: involved in, IDA PMID:15574589
- Nuclear cap-binding complex: involved in, NAS PMID:19632182

GO term: primary miRNA processing
A process involved in the conversion of a primary microRNA transcript into a pre-microRNA molecule.
Identifier: GO:0031053
Synonyms: pri-miRNA processing; primary microRNA processing; primary miRNA modification
Parent terms: is a miRNA processing
